GO term: positive regulation of enamel mineralization
Species: Bos taurus
Database: Gene Ontology annotations
Description: Any process that activates or increases the frequency, rate or extent of enamel mineralization, the deposition of calcium salts in tooth enamel.
Identifier: GO:0070175
Parent terms: is a positive regulation of tooth mineralization; is a regulation of enamel mineralization
Regulates: positively regulates enamel mineralization
Aspect: biological process
Evidence codes: IBA biological aspect of ancestor; IEA electronic annotation

Genes annotated directly (3):
- AMTN (amelotin): involved in, IEA; IBA
- ENAM (enamelin): involved in, IBA
- ODAPH (odontogenesis associated phosphoprotein): involved in, IBA; IEA
